negative regulation of DNA demethylation (GO:1901536)
Mus musculus, miEAA, GO Annotations indirect mature

microRNAs (1):
- mmu-miR-1894-5p
